Gene set: GOMF_METALLOENDOPEPTIDASE_INHIBITOR_ACTIVITY
Species: Mus musculus
Database: MSigDB 2026.2.Mm, GO molecular function
Description: metalloendopeptidase inhibitor activity
Exact source: GO:0008191

Members (14):
- Timp1 (tissue inhibitor of metalloproteinase 1)
- Reck (reversion-inducing-cysteine-rich protein with kazal motifs)
- Spock2 (sparc/osteonectin, cwcv and kazal-like domains proteoglycan 2)
- Ngf (nerve growth factor)
- Timp4 (tissue inhibitor of metalloproteinase 4)
- Lxn (latexin)
- Rarres1 (retinoic acid receptor responder (tazarotene induced) 1)
- Spock1 (sparc/osteonectin, cwcv and kazal-like domains proteoglycan 1)
- Spock3 (sparc/osteonectin, cwcv and kazal-like domains proteoglycan 3)
- Fam210a
- Timp2 (tissue inhibitor of metalloproteinase 2)
- Fetub (fetuin beta)
- Timp3 (tissue inhibitor of metalloproteinase 3)
- Bst2 (bone marrow stromal cell antigen 2)
